Childhood Kidney Wilms Tumor
Homo sapiens, DisGeNET, all sources

UMLS: C1333015
Class: Neoplastic Process

Score 0.3 or more (1):
PAX2

Score 0.1 to 0.3 (10):
LIN28A, VHL, BMP7, CAT, CTNNB1, IGF2, PAX6, TP53, WT1, AMER1

Score below 0.1, mostly text-mined (326):
GPC3, MYCN, EWSR1, WT1-AS, BCL2, ABCB1, LINC01194, CDKN1C, EGFR, EGR1, ERBB2, IGF1R, CITED1, PAX8, BDNF, MDK, NCAM1, PIK3CA, PRDM2, EMG1, KCNQ1OT1, TBC1D9, KTWS, HRAS, HTC2,
IGF1, NPM1, PIK3CB, PIK3CD, PIK3CG, PTCH1, PTEN, RBBP7, RET, SRY, STAT3, STIM1, VEGFA, VIM, WT4, CTCF, SIX2, H19, AFP, AKT1, ALDH1A1, APC, AR, CCND1, BCR,
BRCA1, RUNX1T1, E2F3, ESR1, EZH2, FLT3, NR5A1, KRAS, LMO1, NFE2L2, NOTCH1, SLC67A1, PDGFA, PODXL, PTGS2, REN, TP73, NPHS2, HMGA2, RECK, TRIP13, NES, POU6F2, DICER1, DROSHA,
IGF2-AS, WWOX, DGCR8, BAALC, ARHGAP24, DIS3L2, LIN28B, MIR140, MIR21, MIR483, IH, LINC00673, ABL1, ACTN4, JAG1, NR0B1, ALK, AMH, FASLG, AREG, BCL2A1, OPN1SW, BMP2, BMPR1A, BRAF,
BRCA2, BUB1B, RUNX1, CD34, CD38, CD151, CDH1, CDK4, CDKN2A, CDKN3, CRABP2, CCN2, CTNNA1, BRINP1, DES, ATN1, EGR2, EPHB2, ERCC2, EYA1, FEN1, FGF3, FLI1, FLII, FSHB,
GABPA, GAPDH, GDNF, GLI1, MSH6, HBB, HGF, HLA-A, HLA-DQA1, HNRNPL, HSPA4, HSP90AA2P, IRF8, IGF2R, IL2, IL4, IL6, INS, INSR, KCNQ1, KDR, LMO2, SMAD2, SMAD4, MET,
CD99, MKI67, MLH1, KMT2A, MRC1, MSX1, MTHFR, MTTP, TRIM37, NAP1L4, NEFL, NF2, NGF, NGFR, NKX6-1, NNAT, NPHP1, NPHS1, NRAS, ROR1, OGG1, SERPINE1, PAWR, PAX3, PAX5,
PCNA, SERPINF1, PFN1, PHB1, PHF2, PIK3R1, PKHD1, PLAG1, PLCG2, PMS2, PON1, PPBP, PPP2R1A, PTPA, PRKCA, MAPK3, PRM1, PRTN3, PTH, PTN, PTPRC, RAP1A, RARA, RB1, RBP2,
REST, RPL10, RRM1, S100A4, SALL2, SALL1, SET, SFRP1, SRSF1, PMEL, SIX1, SIX3, SLC8A1, SNAI2, SMARCB1, SOD1, SRPK1, STAT1, STK11, TBXA2R, HNF1B, TRBV20OR9-2, TERF1, TERF2, TERT,
TGFA, TGFB1, TH, THBS1, TIMP1, TIMP4, TOP2A, TSC2, TSG101, PHLDA2, VDR, WNT5A, WT2, FZD5, RASSF7, FXR1, MIA, FZD1, FZD7, MKNK1, AKR1C3, BECN1, MBTPS1, PHOX2B, F2RL3,
FIBP, S1PR2, RIN1, CTR9, PIEZO1, RNF40, HDAC5, TRIM28, EFS, NDC80, BASP1, CIB2, FRS2, SMR3B, BLCAP, CORO1A, PTP4A3, RASSF1, USP18, PHLDA1, DKK1, ATG4B, ZFPM2, QPRT, SOSTDC1,
TES, AATF, ELP4, CTNNA3, SYCP3, NCKIPSD, PIAS4, SLC38A2, FBXW7, PCDHA@, PNPLA2, SALL4, INTS2, HACE1, MIB1, SEMA6A, WFDC1, CDC73, PPP1R2C, DLGAP1-AS2, KRT88P, MTDH, MUC16, SAT2, WTIP,
OSR1, ASXL1, NAPSB, LUZP2, SOX2-OT, PWAR4, MIR144, MIR155, MIR19B1, MIR203A, MIAT, MIR370, MIR539, MIR562, MIR572, MIR590, MIR613, MIR190B, EOLA1-DT, MIR1270, MIR1180, DEL11P13, H19-ICR, LINP1, H3P47,
H3P10
